Organism: Saccharomyces cerevisiae
Source: YeastEnrichr
Each entry lists genes annotated to a Gene Ontology biological process.

## lipid phosphorylation (GO:0046834)
Genes: MSS4, ARG82, STT4, VPS34, LSB6, FAB1, PIK1

## protein-DNA complex subunit organization (GO:0071824)
Genes: SKI8, SPT6, SRS2, GCR1, CHD1

## regulation of glycolytic process by regulation of transcription from RNA polymerase II promoter (GO:0072361)
Genes: HOT1, EUC1, RAP1, GCR2, GCR1, MSN1

## N-terminal protein amino acid modification (GO:0031365)
Genes: ARD1, NAT4, NAT5, MAK3, NAT1, MAK10, TAE1, MAK31

## tetrahydrofolate metabolic process (GO:0046653)
Genes: MET13, MET12, FSH1, FSH3, FAU1, FSH2, FOL1, DFR1

## pantothenate metabolic process (GO:0015939)
Genes: PAN5, FMS1, ECM31, SPE3, PAN6, SPE4, SPE1, SPE2

## actomyosin contractile ring organization (GO:0044837)
Genes: CDC11, NOP15, SHS1, MLC1, MYO1, SPR28

## assembly of actomyosin apparatus involved in cytokinesis (GO:0000912)
Genes: CDC11, NOP15, SHS1, MLC1, MYO1, SPR28

## valine metabolic process (GO:0006573)
Genes: PAN5, BAT2, CBS2, ILV5, LPD1, BAT1, PAN6

## RNA splicing, via endonucleolytic cleavage and ligation (GO:0000394)
Genes: PTC1, TRL1, CLP1, POA1, PDL32, PRP16, TPT1

## regulation of translation in response to stress (GO:0043555)
Genes: STM1, TRL1, SBP1, EDC1, EDC2

## regulation of endodeoxyribonuclease activity (GO:0032071)
Genes: SAW1, RAD54, VTS1, SRS2, SSC1, RAD50

## positive regulation of deoxyribonuclease activity (GO:0032077)
Genes: SAW1, RAD54, VTS1, POL30, SRS2, SSC1

## regulation of protein metabolic process (GO:0051246)
Genes: YIL001W, RUB1, TFS1, MRK1, PBI2

## cellular carbohydrate catabolic process (GO:0044275)
Genes: IMA1, IMA4, IMA5, IMA2, IMA3, MAL11

## disaccharide metabolic process (GO:0005984)
Genes: IMA1, IMA4, IMA5, IMA2, IMA3, MAL11

## VPS71
Genes: VPS73, BOS1, VPS33, VPS36, EAR1, YPP1

## negative regulation of cellular process (GO:0048523)
Genes: SSA2, TSA1, SSA1, NFI1, ESC1, DIG1

## negative regulation of nuclear division (GO:0051784)
Genes: RME1, SNF3, HOS2, HOS4, SET3, SIF2

## regulation of ER to Golgi vesicle-mediated transport by GTP hydrolysis (GO:0090113)
Genes: SEC23, SEC12, SED4, SAR1, PEF1, NEL1

## negative regulation of microtubule polymerization or depolymerization (GO:0031111)
Genes: BIK1, KIP3, BIM1, KIP2, MHP1

## negative regulation of protein polymerization (GO:0032272)
Genes: BIK1, KIP3, AIM21, TDA2, BUD14

## regulation of mating projection assembly (GO:0031383)
Genes: PEA2, RSP5, SPA2, FUS2, FUS1, CDC42

## regulation of lipid biosynthetic process (GO:0046890)
Genes: RSP5, NPR1, NTE1, SCH9, GIS1, TOR1

## cellular response to acid chemical (GO:0071229)
Genes: ASI2, YPK1, ASI3, ASI1, GTR1, GTR2, KOG1

## regulation of vesicle fusion (GO:0031338)
Genes: PEP3, VPS41, SEC1, VPS33, VAM6, PEP5, VPS16

## positive regulation of organelle assembly (GO:1902117)
Genes: PAN3, PKH2, ATG17, PKH1, ATG11, CAF20, YVH1, PKC1

## actin filament capping (GO:0051693)
Genes: CAP2, CAP1, AIM3, BNR1, AIP1, TWF1, BNI1, ABP1

## positive regulation of transcription by pheromones (GO:0009371)
Genes: KAR4, PCC1, SUB1, PLP2, PLP1, CRZ1, STE12

## DNA replication-dependent nucleosome organization (GO:0034723)
Genes: RTT106, ASF1, RLF2, CAC2, MSI1

## regulation of mRNA splicing, via spliceosome (GO:0048024)
Genes: MER1, RPL30, RIE1, NAM8, RIM4

## chitin metabolic process (GO:0006030)
Genes: CTS2, CTS1, CRR1, SHC1, CRH1, UTR2, BNI4, CHS2

## regulation of small GTPase mediated signal transduction (GO:0051056)
Genes: NPR3, TFS1, IML1, YLR179C, BFA1, MRPL35

## positive regulation of mitotic cytokinetic process (GO:1903438)
Genes: SLT2, RHO1, KSS1, ROM1, REF2, TUS1, GLC7, RIM101

## glyceraldehyde-3-phosphate metabolic process (GO:0019682)
Genes: NQM1, RKI1, TAL1, TKL2, TKL1, RPE1

## guanosine-containing compound biosynthetic process (GO:1901070)
Genes: IMD3, IMD4, GUK1, IMD2, GUA1

## nucleoside phosphate biosynthetic process (GO:1901293)
Genes: APA1, YNK1, PRS3, PRS2, PRS5, PRS4, LSC1, PRS1

## regulation of growth of unicellular organism as a thread of attached cells (GO:0070784)
Genes: KAP123, TUP1, SDS3, UBA4, KSP1, STE12, MKS1

## regulation of cellular pH (GO:0030641)
Genes: YPR003C, BOR1, NHX1, YHC3, PMA2, PMA1, PFK2, PFK1

## proton-transporting V-type ATPase complex assembly (GO:0070070)
Genes: VMA22, VMA21, PFK2, VPH2, PKR1


Collection: GO Biological Process 2018
